Set: PMC4592753-13058 2015 642 MOESM7 ESM.xlsx-Mutated Genes In pathways-FGFR4 FGFR4
Species: Homo sapiens
Database: Enrichr library Rummagene kinases
Study: PMC4592753
Set type: gene sets mined from supplementary tables of open-access papers
Resource: https://rummagene.com/

Genes (20):
ATM, ATR, DOT1L, FLNB, FN1, IRAK2, KDR, LAMA4, NFATC1, PAK2, PHKA1, PIK3CA, PIK3CB, PRKCQ, RFNG, RPS6KA3, SKP2, THBS3, VEGFB, WNT3
